Organism: Homo sapiens
Source: RegNetwork

Targets (1):
- RB1 (RB transcriptional corepressor 1)

Regulator: ARID3B (AT-rich interaction domain 3B)
